# germ cell development

Organism: Danio rerio
Source: Gene Ontology annotations
Aspect: biological process
Evidence codes: IBA biological aspect of ancestor; IDA direct assay; IEA electronic annotation; IMP mutant phenotype; ISS sequence or structural similarity

The process whose specific outcome is the progression of an immature germ cell over time, from its formation to the mature structure (gamete). A germ cell is any reproductive cell in a multicellular organism.

Genes annotated directly (18):
- ambra1b (autophagy and beclin 1 regulator 1b): acts upstream of or within, IMP PMID:37106439
- dmrt1 (doublesex and mab-3 related transcription factor 1): acts upstream of or within, IMP PMID:28893856
- igf2bp3 (insulin like growth factor 2 mRNA binding protein 3): acts upstream of or within, IMP PMID:34214072
- stau2 (staufen double-stranded RNA binding protein 2): acts upstream of or within, IMP PMID:16513105 | involved in, IBA
- tdrd12 (tudor domain containing 12): acts upstream of or within, IMP PMID:28590408
- kif26ab (kinesin family member 26Ab): acts upstream of or within, IMP PMID:35532311
- nanos3 (nanos homolog 3): involved in, IMP PMID:11691838
- kif5ba (kinesin family member 5B, a): acts upstream of or within, IMP PMID:26253407
- dnd1 (DND microRNA-mediated repression inhibitor 1): acts upstream of or within, IMP PMID:15728735; IMP PMID:16129886 | involved in, IEA
- tdrd6a (tudor domain containing 6a): involved in, IDA PMID:30086300
- tdrd5 (tudor domain containing 5): involved in, IEA
- blm (BLM RecQ like helicase): acts upstream of or within, IMP PMID:35436990
- stau1 (staufen double-stranded RNA binding protein 1): acts upstream of or within, IMP PMID:16513105
- kif5bb (kinesin family member 5B, b): acts upstream of or within, IMP PMID:26253407
- ddx4 (DEAD-box helicase 4): acts upstream of or within, IMP PMID:25257909
- tdrd1 (tudor domain containing 1): involved in, ISS
- piwil1 (piwi-like RNA-mediated gene silencing 1): acts upstream of or within, IMP PMID:17418787 | involved in, IDA PMID:17418787; IEA
- stat3 (signal transducer and activator of transcription 3 (acute-phase response factor)): acts upstream of or within, IMP PMID:37106439

Further genes annotated to more specific terms (69):
- ddx5 (DEAD-box helicase 5)
- zp3.2 (zona pellucida glycoprotein 3, tandem duplicate 2)
- adgb (androglobin)
- star (steroidogenic acute regulatory protein)
- fsta (follistatin a)
- cfap206 (cilia and flagella associated protein 206)
- ropn1l (rhophilin associated tail protein 1-like)
- tdrd15 (tudor domain containing 15)
- cep131 (centrosomal protein 131)
- stm (starmaker)
- cfap43 (cilia and flagella associated protein 43)
- ttc12 (tetratricopeptide repeat domain 12)
- dazl (deleted in azoospermia like)
- pum1 (pumilio RNA-binding family member 1)
- zp3c (zona pellucida glycoprotein 3c)
- dnah12 (dynein, axonemal, heavy chain 12)
- ccdc136b (coiled-coil domain containing 136b)
- nemp2 (nuclear envelope integral membrane protein 2)
- ythdf2 (YTH N6-methyladenosine RNA binding protein F2)
- tdrd7b (tudor domain containing 7 b)
- meig1 (meiosis/spermiogenesis associated 1)
- dzip1 (DAZ interacting zinc finger protein 1)
- pld6 (phospholipase D family, member 6)
- trip13 (thyroid hormone receptor interactor 13)
- lhb (luteinizing hormone subunit beta)
- zar1 (zygote arrest 1)
- henmt1 (HEN methyltransferase 1)
- mettl3 (methyltransferase like 3)
- ttll1 (tubulin tyrosine ligase-like family, member 1)
- vtg2 (vitellogenin 2)
- rfx2 (regulatory factor X, 2 (influences HLA class II expression))
- nanos1 (nanos homolog 1)
- fxr1 (FMR1 autosomal homolog 1)
- armc2 (armadillo repeat containing 2)
- tdrd7a (tudor domain containing 7 a)
- smc1b (structural maintenance of chromosomes 1B)
- cfap61 (cilia and flagella associated protein 61)
- agfg1b (ArfGAP with FG repeats 1b)
- nemp1 (nuclear envelope integral membrane protein 1)
- tpgs1 (tubulin polyglutamylase complex subunit 1)
- dcaf13 (ddb1 and cul4 associated factor 13)
- slmapb (sarcolemma associated protein b)
- cfap157 (cilia and flagella associated protein 157)
- zfyve26 (zinc finger, FYVE domain containing 26)
- buc (bucky ball)
- abhd2b (abhydrolase domain containing 2, acylglycerol lipase b)
- dctn2 (dynactin subunit 2)
- mei4 (meiosis-specific, MEI4 homolog (S. cerevisiae))
- cfap65 (cilia and flagella associated protein 65)
- abhd2a (abhydrolase domain containing 2, acylglycerol lipase a)
- rnf8 (ring finger protein 8, E3 ubiquitin protein ligase)
- zp3d.2 (zona pellucida glycoprotein 3d tandem duplicate 2)
- lepr (leptin receptor)
- agfg1a (ArfGAP with FG repeats 1a)
- tdrd6b (tudor domain containing 6b)
- zp3a.1 (zona pellucida glycoprotein 3a, tandem duplicate 1)
- igf3 (insulin-like growth factor 3)
- paqr7b (progestin and adipoQ receptor family member VII, b)
- zp3.1 (zona pellucida glycoprotein 3, tandem duplicate 1)
- hormad1 (HORMA domain containing 1)
- dnah3 (dynein axonemal heavy chain 3)
- drc9 (dynein regulatory complex subunit 9)
- prmt7 (protein arginine methyltransferase 7)
- cfap20 (cilia and flagella associated protein 20)
- stk31 (serine/threonine kinase 31)
- yif1b (Yip1 interacting factor homolog B (S. cerevisiae))
- cdyl (chromodomain Y like)
- gsdf (gonadal somatic cell derived factor)
- ttc21a (tetratricopeptide repeat domain 21A)

Identifier: GO:0007281
Synonyms: germ-cell development
Parent terms: is a developmental process involved in reproduction; is a cellular process involved in reproduction in multicellular organism; is a cell development; part of gamete generation
Child terms with annotated genes: spermatid development (34); germ-line cyst formation (1); oogenesis (41); oocyte development (28); genomic imprinting (1)
